Relations of Homo sapiens SRSF6 in curated interaction databases, through Pathway Commons

SRSF6 interacts with AAMP (BioGRID) [PMID 35271311]; AATF (BioGRID) [PMID 33961781]; ABT1 (BioGRID) [PMID 33961781]; ACIN1 (BioGRID) [PMID 33961781]; AKAP17A (BioGRID) [PMID 33961781]; ANLN (BioGRID) [PMID 31586073]; APOBEC3D (BioGRID) [PMID 33961781]; APOBEC3F (BioGRID) [PMID 33961781]; APP (BioGRID) [PMID 21832049]; AQR (BioGRID) [PMID 33961781]; ASB18 (BioGRID) [PMID 24337577]; ATF1 (BioGRID) [PMID 29884807]; ATL3 (BioGRID) [PMID 26344197]; BARD1 (BioGRID) [PMID 22990118]; BBX (BioGRID) [PMID 33961781]; BCLAF1 (BioGRID) [PMID 33961781]; BIRC3 (BioGRID) [PMID 30948266]; BMI1 (IntAct/BioGRID) [PMID 34316702]; BMS1 (BioGRID) [PMID 33961781]; BOP1 (BioGRID) [PMID 33961781]; BPTF (BioGRID) [PMID 35831314]; BRD4 (BioGRID) [PMID 31239290, 35987950]; BRD7 (BioGRID) [PMID 30940648]; BRIX1 (BioGRID) [PMID 33961781]; BTF3 (BioGRID) [PMID 33644029].
SRSF6 interacts with BUD13 (BioGRID) [PMID 33961781]; C1orf35 (BioGRID) [PMID 33961781]; C7orf50 (BioGRID) [PMID 33961781]; CACTIN (BioGRID) [PMID 33961781]; CAND1 (IntAct/BioGRID) [PMID 21145461]; CASC3 (BioGRID) [PMID 33961781]; CCDC12 (BioGRID) [PMID 33961781]; CCDC137 (BioGRID) [PMID 33961781]; CCDC86 (BioGRID) [PMID 33961781]; CCNF (BioGRID) [PMID 36114006]; CCNL1 (IntAct) [PMID 18216018]; CCNL2 (IntAct) [PMID 18216018]; CD2BP2 (BioGRID) [PMID 28561026]; CDC40 (BioGRID) [PMID 33961781]; CDC5L (BioGRID) [PMID 33961781]; CDK11B (BioGRID) [PMID 33961781]; CDK12 (BioGRID) [PMID 33961781]; CDK13 (BioGRID) [PMID 33961781]; CDKN2A (BioGRID) [PMID 35271311]; CEBPZ (BioGRID) [PMID 33961781]; CENPC (BioGRID) [PMID 33961781]; CENPU (BioGRID) [PMID 33961781]; CEP170 (IntAct) [PMID 35709258]; CEP192 (IntAct) [PMID 35709258]; CERT1 (BioGRID) [PMID 35831314].
SRSF6 interacts with CFTR (IntAct) [PMID 36012204]; CHD3 (BioGRID) [PMID 28977666]; CHD4 (BioGRID) [PMID 28977666]; CHERP (BioGRID) [PMID 33961781]; CHMP4C (BioGRID) [PMID 31586073]; CIC (BioGRID) [PMID 29844126]; CIT (BioGRID) [PMID 31586073]; CLASRP (BioGRID) [PMID 33961781]; CLK1 (BioGRID/HPRD) [PMID 12549978, 26167880, 33961781]; CLK2 (BioGRID) [PMID 33961781]; CLK3 (BioGRID) [PMID 33961781]; CLK4 (BioGRID) [PMID 33961781]; CMTR1 (BioGRID) [PMID 30320910]; CNBP (IntAct) [PMID 17353931]; COMMD1 (BioGRID) [PMID 35271311]; COMMD2 (BioGRID) [PMID 35271311]; COMMD4 (BioGRID) [PMID 35271311]; COMMD6 (BioGRID) [PMID 35271311]; COPS5 (IntAct/BioGRID) [PMID 21145461]; CPSF6 (BioGRID) [PMID 35271311]; CRNDE (BioGRID) [PMID 33397371]; CRNKL1 (BioGRID) [PMID 33961781]; CSNK2B (BioGRID) [PMID 35271311]; CTCF (BioGRID) [PMID 33961781]; CUL1 (IntAct/BioGRID) [PMID 21145461].
SRSF6 interacts with CUL2 (IntAct/BioGRID) [PMID 21145461]; CUL3 (BioGRID) [PMID 35563538]; CUL7 (BioGRID) [PMID 24711643]; CYLD (BioGRID) [PMID 27591049]; DAP3 (BioGRID) [PMID 33961781]; DAXX (BioGRID) [PMID 33961781]; DDA1 (BioGRID) [PMID 37689310]; DDB1 (BioGRID) [PMID 35271311]; DDRGK1 (BioGRID) [PMID 32807901]; DDX10 (BioGRID) [PMID 33961781]; DDX18 (BioGRID) [PMID 33961781]; DDX21 (BioGRID) [PMID 33961781, 35271311]; DDX23 (BioGRID) [PMID 34079125]; DDX24 (BioGRID) [PMID 33961781]; DDX27 (BioGRID) [PMID 33961781]; DDX31 (BioGRID) [PMID 33961781]; DDX41 (IntAct) [PMID 25920683]; DDX50 (BioGRID) [PMID 33961781]; DDX51 (BioGRID) [PMID 33961781]; DDX54 (BioGRID) [PMID 33961781]; DDX55 (BioGRID) [PMID 33961781]; DDX56 (BioGRID) [PMID 33961781]; DGCR8 (BioGRID) [PMID 33961781]; DHX16 (BioGRID) [PMID 33961781]; DHX30 (BioGRID) [PMID 33961781].
SRSF6 interacts with DHX36 (BioGRID) [PMID 33961781]; DHX57 (BioGRID) [PMID 33961781]; DHX8 (BioGRID) [PMID 33961781]; DHX9 (BioGRID) [PMID 35271311]; DIS3L2 (BioGRID) [PMID 33961781]; DKC1 (BioGRID) [PMID 33961781, 35271311]; DNAJC8 (BioGRID) [PMID 33957083]; DOT1L (BioGRID) [PMID 35850772]; DUSP4 (IntAct/BioGRID) [PMID 31980649]; E2F4 (BioGRID) [PMID 35253629]; EBNA1BP2 (BioGRID) [PMID 33961781]; ECT2 (BioGRID) [PMID 31586073]; EED (BioGRID) [PMID 24457600]; EFTUD2 (BioGRID) [PMID 28515276]; EIF3I (BioGRID) [PMID 26344197]; EIF4A3 (IntAct/BioGRID) [PMID 23084401]; ELAVL1 (BioGRID) [PMID 19322201]; ELAVL2 (BioGRID) [PMID 33961781]; EP300 (BioGRID) [PMID 30110629, 33742100]; EPB41L4B (BioGRID) [PMID 33961781]; EPB41L5 (BioGRID) [PMID 33961781]; ESR1 (IntAct/BioGRID) [PMID 21182205, 23403292]; EWSR1 (BioGRID) [PMID 24999758]; FAM111A (BioGRID) [PMID 33961781]; FAM120A (BioGRID) [PMID 33961781].
SRSF6 interacts with FASTKD2 (BioGRID) [PMID 33961781]; FBP1 (BioGRID) [PMID 32041737]; FOLR1 (BioGRID) [PMID 34185411]; FOXA1 (BioGRID) [PMID 27926873]; FTSJ3 (BioGRID) [PMID 33961781]; FUS (BioGRID) [PMID 29884807]; FXR1 (BioGRID) [PMID 33961781]; FYTTD1 (BioGRID) [PMID 33961781]; FZR1 (BioGRID) [PMID 33306668]; GAR1 (BioGRID) [PMID 33961781]; GLUL (BioGRID) [PMID 35271311]; GLYR1 (BioGRID) [PMID 33961781]; GNL2 (BioGRID) [PMID 33961781]; GNL3 (BioGRID) [PMID 35271311]; GPATCH8 (BioGRID) [PMID 33961781]; GRB7 (BioGRID) [PMID 34718347]; GTPBP4 (BioGRID) [PMID 33961781]; GZF1 (BioGRID) [PMID 33961781]; H1-2 (BioGRID) [PMID 33961781]; H1-6 (BioGRID) [PMID 33961781]; H2AC11 (BioGRID) [PMID 33961781]; H2AC13 (BioGRID) [PMID 33961781]; H2AC15 (BioGRID) [PMID 33961781]; H2AC16 (BioGRID) [PMID 33961781]; H2AC17 (BioGRID) [PMID 33961781].
SRSF6 interacts with H2AX (BioGRID) [PMID 33961781]; H4C1 (BioGRID) [PMID 30804502]; H4C11 (BioGRID) [PMID 30804502]; H4C12 (BioGRID) [PMID 30804502]; H4C13 (BioGRID) [PMID 30804502]; H4C14 (BioGRID) [PMID 30804502]; H4C15 (BioGRID) [PMID 30804502]; H4C16 (BioGRID) [PMID 30804502]; H4C2 (BioGRID) [PMID 30804502]; H4C3 (BioGRID) [PMID 30804502]; H4C4 (BioGRID) [PMID 30804502]; H4C5 (BioGRID) [PMID 30804502]; H4C6 (BioGRID) [PMID 30804502]; H4C8 (BioGRID) [PMID 30804502]; H4C9 (BioGRID) [PMID 30804502]; HERC5 (BioGRID) [PMID 33961781]; HEXIM1 (BioGRID) [PMID 29845934, 33961781, 35831314]; HMGB1 (IntAct/BioGRID) [PMID 29721183]; HNRNPA1 (BioGRID) [PMID 22446626]; HNRNPD (IntAct/BioGRID) [PMID 26496610]; HNRNPH1 (BioGRID) [PMID 26760575]; HNRNPL (BioGRID) [PMID 35271311]; HP1BP3 (BioGRID) [PMID 33961781]; HSF1 (BioGRID) [PMID 36339263]; HSPD1 (IntAct/BioGRID) [PMID 30021884].
SRSF6 interacts with HUWE1 (BioGRID) [PMID 35831314]; IFI16 (BioGRID) [PMID 31665637]; IMP3 (BioGRID) [PMID 33961781]; IMP4 (BioGRID) [PMID 33961781]; IQGAP1 (BioGRID) [PMID 27684187]; ISY1 (BioGRID) [PMID 33961781]; JUN (IntAct) [PMID 25609649]; KIF14 (BioGRID) [PMID 31586073]; KIF20A (BioGRID) [PMID 31586073]; KIF21A (BioGRID) [PMID 35831314]; KIF23 (BioGRID) [PMID 31586073]; KMT2A (BioGRID) [PMID 33961781]; KNOP1 (BioGRID) [PMID 33961781]; KRI1 (BioGRID) [PMID 33961781]; KRR1 (BioGRID) [PMID 33961781]; KRT17 (BioGRID) [PMID 29859926]; LARP1 (BioGRID) [PMID 33961781]; LARP1B (BioGRID) [PMID 33961781]; LARP7 (BioGRID) [PMID 26725010, 29845934, 33961781]; LIN28A (IntAct) [PMID 34816099]; LLPH (BioGRID) [PMID 33961781]; LMNB1 (BioGRID) [PMID 26344197]; LTV1 (BioGRID) [PMID 33961781]; LUC7L (IntAct/BioGRID) [PMID 32296183, 33961781]; LUC7L2 (IntAct/BioGRID) [PMID 25416956, 31515488, 32296183].
SRSF6 interacts with LUZP4 (BioGRID) [PMID 25662211]; MACROH2A1 (BioGRID) [PMID 33961781]; MAGOH (IntAct/BioGRID) [PMID 23084401]; MAK16 (BioGRID) [PMID 33961781]; MECOM (BioGRID) [PMID 30462309]; MEN1 (BioGRID) [PMID 35850772]; MEPCE (BioGRID) [PMID 33961781]; METTL14 (IntAct/BioGRID) [PMID 29507755]; MKI67 (IntAct/BioGRID) [PMID 26949251]; MOV10 (BioGRID) [PMID 33961781]; MPHOSPH10 (BioGRID) [PMID 33961781]; MRPL28 (BioGRID) [PMID 33961781]; MRPL32 (BioGRID) [PMID 33961781]; MRPL47 (BioGRID) [PMID 33961781]; MRPL52 (BioGRID) [PMID 33961781]; MRPS18C (BioGRID) [PMID 33961781]; MRPS21 (BioGRID) [PMID 33961781]; MRPS24 (BioGRID) [PMID 33961781]; MRPS27 (BioGRID) [PMID 33961781]; MRPS33 (BioGRID) [PMID 33961781]; MRPS34 (BioGRID) [PMID 33961781]; MRPS35 (BioGRID) [PMID 33961781]; MRPS5 (BioGRID) [PMID 33961781]; MRPS7 (BioGRID) [PMID 33961781]; MRPS9 (BioGRID) [PMID 33961781].
SRSF6 interacts with MTDH (IntAct/BioGRID) [PMID 34591612]; MTERF3 (BioGRID) [PMID 33961781]; MYBBP1A (BioGRID) [PMID 33961781]; MYC (BioGRID) [PMID 29467282, 35013218, 36424410]; MYCN (BioGRID) [PMID 35013218]; NAT10 (BioGRID) [PMID 33961781]; NCBP1 (IntAct) [PMID 32960270]; NCBP2 (IntAct/BioGRID) [PMID 29395067, 32960270]; NCBP3 (IntAct/BioGRID) [PMID 32960270, 33961781]; NCOA5 (BioGRID) [PMID 33961781]; NDN (IntAct/BioGRID) [PMID 32529326]; NELFCD (IntAct/BioGRID) [PMID 24981860]; NGDN (BioGRID) [PMID 33961781]; NGRN (BioGRID) [PMID 33961781]; NHP2 (BioGRID) [PMID 35271311]; NIFK (BioGRID) [PMID 33961781]; NIP7 (BioGRID) [PMID 33961781]; NKRF (BioGRID) [PMID 33961781]; NKTR (BioGRID) [PMID 33961781]; NMNAT1 (BioGRID) [PMID 33961781]; NOC2L (BioGRID) [PMID 33961781]; NOC3L (BioGRID) [PMID 33961781]; NOL10 (BioGRID) [PMID 33961781]; NOL12 (BioGRID) [PMID 33961781]; NOL6 (BioGRID) [PMID 33961781].
SRSF6 interacts with NOL8 (BioGRID) [PMID 33961781]; NOM1 (BioGRID) [PMID 33961781]; NOP10 (BioGRID) [PMID 35271311]; NOP14 (BioGRID) [PMID 33961781]; NOP16 (BioGRID) [PMID 33961781]; NOP2 (BioGRID) [PMID 33961781]; NOP53 (BioGRID) [PMID 33961781]; NR2C2 (BioGRID) [PMID 30463901]; NSA2 (BioGRID) [PMID 33961781]; NSD2 (BioGRID) [PMID 33961781]; NTRK1 (BioGRID) [PMID 25921289]; NUPR1 (BioGRID) [PMID 32780723]; NVL (BioGRID) [PMID 33961781]; OASL (BioGRID) [PMID 33961781]; OBSL1 (BioGRID) [PMID 24711643]; ODF2 (IntAct) [PMID 35709258]; OGT (BioGRID) [PMID 32994395]; PABPC4L (BioGRID) [PMID 33961781]; PAGE4 (BioGRID) [PMID 32698014]; PAK1IP1 (BioGRID) [PMID 33961781]; PAN2 (BioGRID) [PMID 23398456]; PATZ1 (BioGRID) [PMID 33961781]; PAXBP1 (BioGRID) [PMID 33961781]; PCBP1 (BioGRID) [PMID 27684187]; PDCD11 (BioGRID) [PMID 33961781].
SRSF6 interacts with PHB1 (BioGRID) [PMID 27025967]; PHRF1 (BioGRID) [PMID 33961781]; PICALM (BioGRID) [PMID 33397371]; PIP5K1A (BioGRID) [PMID 33961781]; PLEKHA4 (BioGRID) [PMID 31091453]; PLPBP (BioGRID) [PMID 24981860]; PNN (BioGRID) [PMID 33961781]; POP1 (BioGRID) [PMID 33961781]; PPAN (BioGRID) [PMID 33961781]; PPARGC1A (BioGRID/HPRD) [PMID 10983978]; PPHLN1 (BioGRID) [PMID 33961781]; PPIE (BioGRID) [PMID 27684187]; PPIG (BioGRID) [PMID 33961781]; PPP1CC (BioGRID) [PMID 30344098]; PPP6R3 (BioGRID) [PMID 35831314]; PRC1 (BioGRID) [PMID 31586073]; PRDM10 (BioGRID) [PMID 33961781]; PRDM15 (BioGRID) [PMID 33961781]; PRKN (BioGRID) [PMID 35256949, 35509820]; PRKRA (BioGRID) [PMID 33961781]; PRP4K (BioGRID) [PMID 33961781]; PRPF38A (IntAct/BioGRID) [PMID 27173435]; PRPF38B (BioGRID) [PMID 33961781]; PRR3 (BioGRID) [PMID 33961781]; PSMD14 (BioGRID) [PMID 35530310].
SRSF6 interacts with PTCD1 (BioGRID) [PMID 33961781]; PTCD3 (BioGRID) [PMID 33961781]; PUM3 (BioGRID) [PMID 33961781]; PURA (BioGRID) [PMID 33961781]; RALY (BioGRID) [PMID 33961781]; RANBP2 (BioGRID) [PMID 35271311]; RBBP4 (BioGRID) [PMID 26344197]; RBBP6 (BioGRID) [PMID 33961781]; RBM10 (IntAct/BioGRID) [PMID 22365833]; RBM19 (BioGRID) [PMID 33961781]; RBM22 (BioGRID) [PMID 33961781]; RBM23 (BioGRID) [PMID 33961781]; RBM28 (BioGRID) [PMID 33961781]; RBM34 (BioGRID) [PMID 33961781]; RBM39 (BioGRID) [PMID 28302793, 33961781]; RBM5 (BioGRID) [PMID 33961781]; RBM7 (BioGRID) [PMID 33961781]; RBMX (BioGRID) [PMID 24981860]; RBMXL1 (BioGRID) [PMID 33961781]; RBX1 (BioGRID) [PMID 30349055]; RC3H1 (BioGRID) [PMID 30209976]; RC3H2 (BioGRID) [PMID 30209976]; RECQL4 (BioGRID) [PMID 29229926]; REEP5 (BioGRID) [PMID 35831314]; REST (BioGRID) [PMID 27976729].
SRSF6 interacts with REXO4 (BioGRID) [PMID 33961781]; RIOK1 (BioGRID) [PMID 21081503]; RIOX2 (BioGRID) [PMID 33961781]; RNF113A (BioGRID) [PMID 35819319]; RNPC3 (BioGRID) [PMID 33961781]; RNPS1 (IntAct/BioGRID/HPRD) [PMID 16189514, 26344197, 31515488, 33961781]; RPF1 (BioGRID) [PMID 33961781]; RPF2 (BioGRID) [PMID 33961781]; RPL10A (BioGRID) [PMID 33961781]; RPL11 (BioGRID) [PMID 35271311]; RPL12 (BioGRID) [PMID 33961781]; RPL13 (BioGRID) [PMID 33961781]; RPL13A (BioGRID) [PMID 33961781]; RPL17 (BioGRID) [PMID 33961781]; RPL18 (BioGRID) [PMID 33961781]; RPL18A (BioGRID) [PMID 33961781]; RPL19 (BioGRID) [PMID 33961781]; RPL24 (BioGRID) [PMID 22863883]; RPL26 (BioGRID) [PMID 33961781]; RPL26L1 (BioGRID) [PMID 33961781]; RPL29 (BioGRID) [PMID 33961781]; RPL3 (BioGRID) [PMID 33961781]; RPL31 (BioGRID) [PMID 33961781]; RPL32 (BioGRID) [PMID 33961781]; RPL35 (BioGRID) [PMID 33961781].
SRSF6 interacts with RPL37A (BioGRID) [PMID 33961781]; RPL4 (BioGRID) [PMID 33961781]; RPL5 (BioGRID) [PMID 35271311]; RPL7 (BioGRID) [PMID 33961781]; RPL7A (BioGRID) [PMID 33961781]; RPL7L1 (BioGRID) [PMID 33961781]; RPL8 (BioGRID) [PMID 33961781]; RPLP0 (BioGRID) [PMID 33961781]; RPLP1 (BioGRID) [PMID 33961781]; RPLP2 (BioGRID) [PMID 33961781]; RPS10 (BioGRID) [PMID 33961781]; RPS13 (BioGRID) [PMID 33961781]; RPS14 (BioGRID) [PMID 33961781]; RPS15 (BioGRID) [PMID 33961781]; RPS16 (BioGRID) [PMID 33961781]; RPS17 (BioGRID) [PMID 33961781]; RPS19 (BioGRID) [PMID 33961781]; RPS2 (BioGRID) [PMID 33961781]; RPS26P11 (BioGRID) [PMID 33961781]; RPS27A (BioGRID) [PMID 33961781]; RPS3 (BioGRID) [PMID 33961781]; RPS3A (BioGRID) [PMID 33961781]; RPS4X (BioGRID) [PMID 33961781]; RPS5 (BioGRID) [PMID 33961781]; RPS6 (BioGRID) [PMID 33961781].
SRSF6 interacts with RPS9 (BioGRID) [PMID 33961781]; RRP12 (BioGRID) [PMID 33961781]; RRP1B (IntAct/BioGRID) [PMID 19710015, 20926688, 33961781]; RRP7A (BioGRID) [PMID 33961781]; RRP8 (BioGRID) [PMID 33961781]; RRS1 (BioGRID) [PMID 33961781]; RSBN1 (BioGRID) [PMID 33961781]; RSBN1L (BioGRID) [PMID 33961781]; RSL1D1 (BioGRID) [PMID 33961781, 35271311]; RSL24D1 (BioGRID) [PMID 33961781]; SAP18 (BioGRID) [PMID 33961781]; SCAF1 (BioGRID) [PMID 33961781]; SCAF11 (BioGRID) [PMID 33961781]; SCARB2 (IntAct/BioGRID) [PMID 30833792]; SETD2 (BioGRID) [PMID 33961781]; SF1 (IntAct) [PMID 26420826]; SF3A2 (IntAct/BioGRID) [PMID 17332742]; SF3B1 (BioGRID) [PMID 33961781]; SF3B4 (IntAct/BioGRID) [PMID 22365833]; SLBP (BioGRID) [PMID 33961781]; SMC1A (BioGRID) [PMID 35271311]; SNIP1 (BioGRID) [PMID 26186194, 30404004]; SNRNP40 (BioGRID) [PMID 37689310]; SNRNP70 (BioGRID) [PMID 29802200]; SNW1 (IntAct/BioGRID) [PMID 20467437].
SRSF6 interacts with SON (BioGRID) [PMID 33961781]; SPEN (BioGRID) [PMID 33961781]; SPTY2D1 (BioGRID) [PMID 33961781]; SRBD1 (BioGRID) [PMID 33961781]; SREK1 (BioGRID/HPRD) [PMID 10757789, 14559993, 33961781]; SRPK1 (IntAct/BioGRID/HPRD) [PMID 8208298, 23602568, 33961781]; SRPK2 (IntAct/BioGRID) [PMID 9472028, 23602568, 26167880, 32707033, 33961781]; SRPK3 (IntAct/BioGRID) [PMID 23602568]; SRRM1 (BioGRID) [PMID 10809668, 16159877, 33961781]; SRRM2 (BioGRID) [PMID 33961781]; SRRT (BioGRID) [PMID 33961781]; SRSF1 (BioGRID) [PMID 24981860, 26344197, 33961781]; SRSF10 (BioGRID) [PMID 22939629, 33961781]; SRSF11 (BioGRID) [PMID 33961781]; SRSF12 (BioGRID) [PMID 33961781]; SRSF2 (BioGRID) [PMID 35831314]; SRSF3 (IntAct/BioGRID) [PMID 26344197, 27173435, 33961781]; SRSF4 (IntAct/BioGRID/HPRD) [PMID 10983978, 16189514, 31515488, 33961781, 35831314]; SRSF5 (IntAct/BioGRID/HPRD) [PMID 10983978, 27173435, 33961781, 35831314]; SRSF7 (BioGRID) [PMID 26344197, 33961781]; SRSF8 (BioGRID) [PMID 33961781]; SRSF9 (BioGRID) [PMID 26344197, 35831314]; SSB (BioGRID) [PMID 33961781, 35271311]; SSRP1 (BioGRID) [PMID 35271311]; STAU1 (BioGRID) [PMID 30948266, 33961781].
SRSF6 interacts with STAU2 (BioGRID) [PMID 33961781]; SUB1 (BioGRID) [PMID 26344197]; SURF6 (BioGRID) [PMID 33961781]; SUZ12 (BioGRID) [PMID 24457600]; TAF15 (BioGRID) [PMID 29884807]; TAF1C (BioGRID) [PMID 33961781]; TARBP2 (BioGRID) [PMID 33961781]; TARDBP (BioGRID) [PMID 20020773]; TENT4B (BioGRID) [PMID 33961781]; TERF1 (IntAct/BioGRID) [PMID 21044950]; TERF2 (IntAct/BioGRID) [PMID 21044950]; TFB1M (BioGRID) [PMID 33961781]; THAP12 (BioGRID) [PMID 33961781]; THRAP3 (BioGRID) [PMID 33961781]; TMPO (BioGRID) [PMID 28902428]; TNF (BioGRID) [PMID 27545878]; TNIP2 (BioGRID) [PMID 27609421]; TNRC6A (BioGRID) [PMID 28813667]; TOE1 (IntAct/BioGRID) [PMID 22365833]; TOPORS (BioGRID) [PMID 33961781]; TP53 (BioGRID) [PMID 25144556]; TRA2A (BioGRID) [PMID 24981860, 26344197, 33961781]; TRA2B (IntAct/BioGRID) [PMID 22365833, 24981860, 26344197, 35831314]; TRIM25 (BioGRID) [PMID 29117863]; TRIM31 (BioGRID) [PMID 34650049].
SRSF6 interacts with TRIM56 (BioGRID) [PMID 33961781]; TRIM67 (BioGRID) [PMID 36215168]; TRMT1L (BioGRID) [PMID 33961781]; TRUB2 (BioGRID) [PMID 33961781]; TTF1 (BioGRID) [PMID 33961781]; TWNK (BioGRID) [PMID 33961781]; U2AF2 (BioGRID) [PMID 26641092]; U2SURP (BioGRID) [PMID 33961781]; UBE2O (BioGRID) [PMID 36273042]; UPF1 (BioGRID) [PMID 33961781]; URB1 (BioGRID) [PMID 33961781]; USP9X (BioGRID) [PMID 35831314]; UTP18 (BioGRID) [PMID 33961781]; UTP23 (BioGRID) [PMID 33961781]; UTP3 (BioGRID) [PMID 33961781]; VAV1 (IntAct/BioGRID) [PMID 31980649]; VCAM1 (IntAct) [PMID 22623428]; VIRMA (BioGRID) [PMID 33961781]; VRK1 (BioGRID) [PMID 28927264]; WDR33 (BioGRID) [PMID 33961781]; WDR36 (BioGRID) [PMID 33961781]; WDR46 (BioGRID) [PMID 33961781]; WDR74 (BioGRID) [PMID 33961781]; WWP2 (BioGRID) [PMID 31048545]; XAB2 (BioGRID) [PMID 33961781].
SRSF6 interacts with XPO1 (BioGRID) [PMID 26673895]; XRN1 (BioGRID) [PMID 33961781]; YAP1 (BioGRID) [PMID 25796446]; YBX1 (BioGRID) [PMID 33961781]; YBX2 (BioGRID) [PMID 33961781]; YBX3 (BioGRID) [PMID 33961781]; YTHDC1 (BioGRID) [PMID 33961781]; YTHDC2 (BioGRID) [PMID 33961781]; YWHAE (BioGRID) [PMID 19608861]; YWHAG (IntAct) [PMID 17353931]; YWHAQ (IntAct/BioGRID) [PMID 17353931]; ZBTB11 (BioGRID) [PMID 33961781]; ZBTB24 (BioGRID) [PMID 33961781]; ZBTB48 (BioGRID) [PMID 33961781]; ZC3H11A (BioGRID) [PMID 33961781]; ZC3H13 (BioGRID) [PMID 33961781]; ZC3H14 (BioGRID) [PMID 33961781]; ZC3H18 (IntAct/BioGRID) [PMID 29298432, 33961781]; ZC3H8 (BioGRID) [PMID 33961781]; ZC3HAV1 (BioGRID) [PMID 33961781]; ZCCHC17 (BioGRID) [PMID 33961781]; ZCCHC3 (BioGRID) [PMID 33961781]; ZCRB1 (BioGRID) [PMID 33961781]; ZFC3H1 (BioGRID) [PMID 33961781]; ZFP62 (BioGRID) [PMID 33961781].
SRSF6 interacts with ZFR (BioGRID) [PMID 33961781]; ZKSCAN8 (BioGRID) [PMID 33961781]; ZNF121 (BioGRID) [PMID 33961781]; ZNF22 (BioGRID) [PMID 33961781]; ZNF358 (BioGRID) [PMID 33961781]; ZNF512 (BioGRID) [PMID 33961781]; ZNF574 (BioGRID) [PMID 33961781]; ZNF629 (BioGRID) [PMID 33961781]; ZNF638 (BioGRID) [PMID 33961781]; ZNF668 (BioGRID) [PMID 33961781]; ZNF689 (BioGRID) [PMID 33961781]; ZNF768 (BioGRID) [PMID 33961781]; ZNF777 (BioGRID) [PMID 33961781]; ZRANB1 (BioGRID) [PMID 35944360]; ZSCAN25 (BioGRID) [PMID 33961781].
SRSF6 is in a complex with ACIN1 (CORUM) [PMID 12226669]; ALYREF (CORUM) [PMID 12226669]; AQR (CORUM) [PMID 12226669]; BCAS2 (CORUM) [PMID 12226669]; BUD13 (CORUM) [PMID 12226669]; BUD31 (CORUM) [PMID 12226669]; CACTIN (CORUM) [PMID 12226669]; CD2BP2 (CORUM) [PMID 12226669]; CDC40 (CORUM) [PMID 12226669]; CDC5L (CORUM) [PMID 12226669]; CDK12 (CORUM) [PMID 12226669]; CFAP20 (CORUM) [PMID 12226669]; CIRBP (CORUM) [PMID 12226669]; CPSF6 (CORUM) [PMID 12226669]; CRNKL1 (CORUM) [PMID 12226669]; CTNNBL1 (CORUM) [PMID 12226669]; CWC15 (CORUM) [PMID 12226669]; CWC22 (CORUM) [PMID 12226669]; DDX17 (CORUM) [PMID 12226669]; DDX23 (CORUM) [PMID 12226669]; DDX39B (CORUM) [PMID 12226669]; DDX3X (CORUM) [PMID 12226669]; DDX41 (CORUM) [PMID 12226669]; DDX46 (CORUM) [PMID 12226669]; DDX5 (CORUM) [PMID 12226669].
SRSF6 is in a complex with DHX15 (CORUM) [PMID 12226669]; DHX16 (CORUM) [PMID 12226669]; DHX38 (CORUM) [PMID 12226669]; DHX8 (CORUM) [PMID 12226669]; DHX9 (CORUM) [PMID 12226669]; DNAJC8 (CORUM) [PMID 12226669]; EFTUD2 (CORUM) [PMID 12226669]; EIF4A3 (CORUM) [PMID 12226669]; ESS2 (CORUM) [PMID 12226669]; HTATSF1 (CORUM) [PMID 12226669]; IGF2BP3 (CORUM) [PMID 12226669]; IK (CORUM) [PMID 12226669]; ISY1 (CORUM) [PMID 12226669]; LSM2 (CORUM) [PMID 12226669]; LSM3 (CORUM) [PMID 12226669]; LSM4 (CORUM) [PMID 12226669]; LSM6 (CORUM) [PMID 12226669]; LSM7 (CORUM) [PMID 12226669]; LUC7L3 (CORUM) [PMID 12226669]; MAGOH (CORUM) [PMID 12226669]; MFAP1 (CORUM) [PMID 12226669]; MOV10 (CORUM) [PMID 12226669]; MTREX (CORUM) [PMID 12226669]; NCBP1 (CORUM) [PMID 12226669]; NCBP2 (CORUM) [PMID 12226669].
SRSF6 is in a complex with NUDT21 (CORUM) [PMID 12226669]; PABPC1 (CORUM) [PMID 12226669]; PAXBP1 (CORUM) [PMID 12226669]; PLRG1 (CORUM) [PMID 12226669]; PPARGC1A (CORUM) [PMID 10983978]; PPIE (CORUM) [PMID 12226669]; PPIH (CORUM) [PMID 12226669]; PPIL1 (CORUM) [PMID 12226669]; PPIL2 (CORUM) [PMID 12226669]; PPIL3 (CORUM) [PMID 12226669]; PPM1G (CORUM) [PMID 12226669]; PPWD1 (CORUM) [PMID 12226669]; PRP4K (CORUM) [PMID 12226669]; PRPF18 (CORUM) [PMID 12226669]; PRPF19 (CORUM) [PMID 12226669]; PRPF3 (CORUM) [PMID 12226669]; PRPF31 (CORUM) [PMID 12226669]; PRPF4 (CORUM) [PMID 12226669]; PRPF40A (CORUM) [PMID 12226669]; PRPF6 (CORUM) [PMID 12226669]; PRPF8 (CORUM) [PMID 12226669]; PUF60 (CORUM) [PMID 12226669]; RBM15 (CORUM) [PMID 12226669]; RBM17 (CORUM) [PMID 12226669]; RBM22 (CORUM) [PMID 12226669].
SRSF6 is in a complex with RBM25 (CORUM) [PMID 12226669]; RBM39 (CORUM) [PMID 12226669]; RBM8A (CORUM) [PMID 12226669]; RNPS1 (CORUM) [PMID 12226669]; SART1 (CORUM) [PMID 12226669]; SF1 (CORUM) [PMID 12226669]; SF3A1 (CORUM) [PMID 12226669]; SF3A2 (CORUM) [PMID 12226669]; SF3A3 (CORUM) [PMID 12226669]; SF3B1 (CORUM) [PMID 12226669]; SF3B2 (CORUM) [PMID 12226669]; SF3B3 (CORUM) [PMID 12226669]; SF3B4 (CORUM) [PMID 12226669]; SF3B6 (CORUM) [PMID 12226669]; SLU7 (CORUM) [PMID 12226669]; SMNDC1 (CORUM) [PMID 12226669]; SMU1 (CORUM) [PMID 12226669]; SNRNP200 (CORUM) [PMID 12226669]; SNRNP27 (CORUM) [PMID 12226669]; SNRNP40 (CORUM) [PMID 12226669]; SNRNP70 (CORUM) [PMID 12226669]; SNRPA (CORUM) [PMID 12226669]; SNRPA1 (CORUM) [PMID 12226669]; SNRPB (CORUM) [PMID 12226669]; SNRPB2 (CORUM) [PMID 12226669].
SRSF6 is in a complex with SNRPC (CORUM) [PMID 12226669]; SNRPD1 (CORUM) [PMID 12226669]; SNRPD2 (CORUM) [PMID 12226669]; SNRPD3 (CORUM) [PMID 12226669]; SNRPE (CORUM) [PMID 12226669]; SNRPF (CORUM) [PMID 12226669]; SNRPG (CORUM) [PMID 12226669]; SNU13 (CORUM) [PMID 12226669]; SNW1 (CORUM) [PMID 12226669]; SPEN (CORUM) [PMID 12226669]; SRRM1 (CORUM) [PMID 12226669]; SRRM2 (CORUM) [PMID 12226669]; SRRT (CORUM) [PMID 12226669]; SRSF1 (CORUM) [PMID 12226669]; SRSF11 (CORUM) [PMID 12226669]; SRSF2 (CORUM) [PMID 12226669]; SRSF3 (CORUM) [PMID 12226669]; SRSF4 (CORUM) [PMID 10983978, 12226669]; SRSF5 (CORUM) [PMID 10983978, 12226669]; SRSF7 (CORUM) [PMID 12226669]; SRSF9 (CORUM) [PMID 12226669, 15695522]; SYF2 (CORUM) [PMID 12226669]; TCERG1 (CORUM) [PMID 12226669]; TFIP11 (CORUM) [PMID 12226669]; THOC1 (CORUM) [PMID 12226669].
SRSF6 is in a complex with THOC2 (CORUM) [PMID 12226669]; THOC3 (CORUM) [PMID 12226669]; THOC5 (CORUM) [PMID 12226669]; THOC6 (CORUM) [PMID 12226669]; THOC7 (CORUM) [PMID 12226669]; TRA2B (CORUM) [PMID 12226669, 15695522]; TRIR (CORUM) [PMID 12226669]; TXNL4A (CORUM) [PMID 12226669]; U2AF1 (CORUM) [PMID 12226669]; U2AF2 (CORUM) [PMID 12226669]; U2SURP (CORUM) [PMID 12226669]; USP39 (CORUM) [PMID 12226669]; VIRMA (CORUM) [PMID 12226669]; WBP11 (CORUM) [PMID 12226669]; WTAP (CORUM) [PMID 12226669]; XAB2 (CORUM) [PMID 12226669]; ZNF207 (CORUM) [PMID 12226669].